Transcription factor: FOXO6 (forkhead box O6)
Species: Homo sapiens
Database: ChEA3 tissue library, fibroblast
Content: genes co-expressed with the factor in samples of this tissue

Co-expressed genes (300):
GPC5, SNAP91, KIF5C, DUSP26, TTBK1, SCAMP5, TRIL, PODXL2, CYFIP2, NCAM1, NCAM2, ADGRB3, DLX1, DCLK1, SNAP25, PCDH20, MTCL3, ATRNL1, NRXN2, SLC23A2, DLX2, CRY2, PCSK1N, MAP3K10, CNTN1,
NCOA1, LRP1B, KRTAP5-2, FOXK1, BRINP1, THSD7A, CLCN4, ADGRB2, DUSP8, BRINP3, SLC8A3, CPLX2, RIMBP2, BRSK1, DTX3, GPRIN3, APBB1, RRAGD, SLC4A10, RARB, SLC22A17, GRM5, ITPR1, KIDINS220, R3HDM2P1,
KIF1A, EFNA3, SCRT1, CSRNP3, PITPNM1, CA11, ACTL6B, BCL2L1, OLFM3, SBF1, EGF, GTPBP1, OGDHL, DLG2, MYT1L, CLASP2, TRIM9, HLF, DOCK3, GRIA2, PIK3R1, VSTM2L, IGF1, NRSN1, HERC1,
COL25A1, CPE, SPTBN1, FAM171A2, KBTBD11, KIF1B, PSD, ABCD2, ITM2A, FAT3, RAP1GAP, CPNE4, XPR1, NRXN1, ADGRL1, IRF2BP1, PPM1L, NUS1P2, SLAIN1, LMTK3, TMOD2, SLC39A12, SYP, CAMK4, CHAD,
BRINP2, FSHB, RP11-432M8.12, RP11-234B24.5, KRT8P2, RP11-767C4.1, PRAMEF8, PTPRT, ZNF609, RP11-432M8.18, AC009014.3, ATP6V0E2, CHST11, CTD-2014N11.3, ATP8A1, ASPNAT, C1DP3, RP3-323B6.1, BRWD1P1, NBL1, DPP3P2, SUSD4, NPM1P28, RP4-792G4.3, NBEA,
RP11-5O23.1, RPS2P6, GOLGA2P7, NRBF2P2, CEP85L, CYP26A1, AC012078.2, ASCL5, RP13-926M18.1, LMTK2, PPFIA2, NAP1L2, ZNF385D, HS6ST3, NUS1P3, SPTBN4, NCDN, HR, KRTAP5-1, RELL2, FBXO21, PEG10, UBC, LRRC4B, NSG2,
ENHO, CDK5R1, BRSK2, POU1F1, PCLO, PRELID3BP10, POU2AF3, ANK2, MATR3, STMN4, RUFY3, FBXL21P, ATP2B3, DDX24, KCNJ4, HMGN2P10, SBF2, SPTAN1, GDF11, USP12PY, APC, CALM3, SPINK6, PRRT4, DYNC1I1,
THRA, RPL18AP8, RPS15AP5, ASTN1, FKBP8, AC007283.4, SEPTIN3, ROBO1, SLC25A14P1, CHRM4, CBX1P3, INSYN1, HS6ST1P1, CFL1P4, CNTFR, SYNE1, CNTN5, GPR149, KDM5C, KIAA0513, RP11-603B24.1, BIRC6, CDK5R2, BMF, RP11-555H23.1,
ATP6V0A1, PCDHAC1, PROS2P, FAF2P1, SETP4, SYT1, MYH15, OR7K1P, RSL24D1P1, KALRN, CLEC2L, TRHR, CCNL2P1, AKAP8L, LMO1, ABHD8, TMEM100, MSTN, RXRG, PRR15L, DGKD, UBR5, EGLN1P1, RP4-785G19.2, ZDHHC11B,
MTOR, AEN, ZFAT, PRSS12, PPP2R1A, RP11-299H22.3, DNAJB1P1, GTF3C1, NKX2-2, HECTD4, CPLX1, RP11-3L10.2, TUB, SIAH3, PCDHAC2, CELF3, RALYL, PNOC, RAPGEF4, TXLNB, IGFBP2, RP11-444J21.2, CACNA1I, SMARCC2, BLTP1,
SCARA5, EEF1A2, SLITRK1, RABEP1, SRGAP3, RP11-641C17.3, PPP1R37, GPRASP3P1, TCF20, CTNNB1, MAP2, PTH, SMIM10L2B, AC073150.6, KCNG2, CDS2, NPNT, CADM4, FAM53B, DNM3, GAP43, FGR, RAX, SPAG6, REEP1,
OR11M1P, MGA, DHX30, PPFIA3, KRT18P46, HNRNPA1P46, RPL7P34, PPARGC1A, STRN4, CHD8, VPS13D, HSPA8P20, TMCC2, RALGAPA1, RP11-480O10.2, EXOC4, MEI4, RP11-3L10.3, ATP5PBP2, WRNIP1, MAZ, PPP2R2B, SDHCP2, FAM131B, CALB2
